# facial nerve disease

Organism: Rattus norvegicus
Source: Rat Genome Database disease ontology annotations
Evidence codes: ISO sequence orthology

A cranial nerve disease that is located in the facial nerve (seventh cranial nerve.

Genes annotated directly (1):
- Adcy5 (adenylate cyclase 5): ISO from ClinVar PMID:11310626

Further genes annotated to more specific terms (70):
Mir125a Nono Phip Ret Adss1 Pomc Tnf Itpr1 Dyrk1a Aif1 Gfra1 Ehmt1 Eya1 RT1-CE16 Mapk9 Il1b Cd59b Atf2 Cdk5 Mymx Afg2b Bdnf Cdh11 Chn1 Prkcg
Gfap Mapk8 Adcyap1 Atp13a2 Plcb2 Ppia Plxnd1 Grin2a Ints6l Hspb7 Ccr3 Ube3b Btd Clu Cdk5r1 Hoxb1 Hgf Grin1 Gabrg1 Mapk3 Ebf3 Ptch2 Ctss Chd7 Hecw2
Pmpca Mmp9 Csf1 Calca Sptbn4 Ntrk2 Mapk1 Tubb6 Adamts8 Zfp787 Ndufa5 Mymk Wdr45 Mt3 Garin4 Fos Mrpl28 Ash1l Mmachc Tp53

Identifier: DOID:1756
Synonyms: acquired facial neuropathy; cranial nerve VII diseases; cranial nerve VII disorders; Facial Myokymia; Facial Myokymias; facial nerve diseases
Parent terms: is a mouth disease; is a cranial nerve disease
Child terms with annotated genes: Moebius syndrome (15); facial neuralgia (20); facial paralysis (17); facial hemiatrophy (4); Melkersson-Rosenthal syndrome (1); Facial Nerve Injuries (12); Paralytic Ectropion (1)
